# thymoma (part 1 of 2)

Organism: Homo sapiens
Source: Rat Genome Database disease ontology annotations
Evidence codes: EXP inferred from experiment; HEP high-throughput expression pattern; IAGP association of genotype and phenotype; IEP expression pattern

A thymus cancer that derives from epithelial cells located in the thymus. The tumor cells in a thymoma look similar to the normal cells of the thymus, grow slowly, and rarely spread beyond the thymus.

Genes annotated directly (319):
- AGRN (agrin): IAGP from ClinVar; IAGP from ClinVar PMID:25741868; IAGP from ClinVar PMID:28492532
- CASZ1: IAGP from ClinVar PMID:25741868
- VPS13B: IAGP from ClinVar; IAGP from ClinVar PMID:16648375
- VPS13A: IAGP from ClinVar; IAGP from ClinVar PMID:25741868
- COL4A1: IAGP from ClinVar; IAGP from ClinVar PMID:25741868
- ALAS2: IAGP from ClinVar PMID:25741868
- ATPAF2 (ATP synthase mitochondrial F1 complex assembly factor 2): IAGP from ClinVar PMID:28492532
- PHYH: IAGP from ClinVar; IAGP from ClinVar PMID:14974078; IAGP from ClinVar PMID:25741868
- TP53: EXP from CTD PMID:24974848
- RSPH4A: IAGP from ClinVar PMID:25741868
- IKZF1: IAGP from ClinVar PMID:25741868
- PPIB: IAGP from ClinVar PMID:25741868
- MTTP: IAGP from ClinVar PMID:25741868
- CLCN2: IAGP from ClinVar PMID:25741868
- MARS1: IAGP from ClinVar PMID:25741868
- B4GALT7: IAGP from ClinVar; IAGP from ClinVar PMID:28492532
- PNPLA2: IAGP from ClinVar PMID:25741868
- CDKN2A: EXP from CTD PMID:24974848
- LRP6: IAGP from ClinVar; IAGP from ClinVar PMID:25741868
- SYNE1: IAGP from ClinVar; IAGP from ClinVar PMID:25741868; IAGP from ClinVar PMID:28492532
- LPIN2: IAGP from ClinVar PMID:25741868
- GRHL2: IAGP from ClinVar PMID:24033266
- SP110 (SP110 nuclear body protein): IAGP from ClinVar PMID:25741868
- DEPDC5: IAGP from ClinVar; IAGP from ClinVar PMID:25741868
- DYSF: IAGP from ClinVar PMID:18853459; IAGP from ClinVar PMID:25741868; IAGP from ClinVar PMID:28492532
- KL: IAGP from ClinVar PMID:25741868
- FLAD1: IAGP from ClinVar PMID:25741868
- CDH2: IAGP from ClinVar; IAGP from ClinVar PMID:25741868
- MVD: IAGP from ClinVar; IAGP from ClinVar PMID:25741868
- C1QC: IAGP from ClinVar PMID:25741868
- CIB2 (calcium and integrin binding family member 2): IAGP from ClinVar PMID:28492532
- WHRN (whirlin): IAGP from ClinVar PMID:28492532
- STRC: IAGP from ClinVar PMID:24033266
- AKT1: IAGP from ClinVar PMID:17576681
- IL7R: IAGP from ClinVar PMID:25741868
- TIMM50: IAGP from ClinVar PMID:28492532
- ACTG1: IAGP from ClinVar PMID:24033266
- RYR2: IAGP from ClinVar; IAGP from ClinVar PMID:24033266
- PBRM1: EXP from CTD PMID:24974848; IAGP from ClinVar
- TPI1: IAGP from ClinVar; IAGP from ClinVar PMID:25741868
- MFN2: IAGP from ClinVar PMID:16043786
- DMXL2: IAGP from ClinVar PMID:25741868
- FGD4: IAGP from ClinVar; IAGP from ClinVar PMID:25741868
- SIK1: IAGP from ClinVar PMID:25741868
- CEP83: IAGP from ClinVar PMID:25741868
- DICER1: IAGP from ClinVar; IAGP from ClinVar PMID:28492532
- COQ8B: IAGP from ClinVar PMID:25741868
- ADGRV1: IAGP from ClinVar; IAGP from ClinVar PMID:28492532
- MED23: IAGP from ClinVar; IAGP from ClinVar PMID:25741868
- PGM2: IAGP from ClinVar; IAGP from ClinVar PMID:25741868
- LZTR1: IAGP from ClinVar PMID:17576681
- ERCC6: IAGP from ClinVar; IAGP from ClinVar PMID:28492532
- NOTCH3: IAGP from ClinVar PMID:20038773
- CNTN4: IAGP from ClinVar; IAGP from ClinVar PMID:25741868
- CEP164: IAGP from ClinVar PMID:25741868
- HK1: IAGP from ClinVar PMID:25741868
- NRXN1: IAGP from ClinVar PMID:25741868
- WASHC5 (WASH complex subunit 5): IAGP from ClinVar; IAGP from ClinVar PMID:25741868
- SOS1: IAGP from ClinVar PMID:10675333
- EIF2B2: IAGP from ClinVar PMID:25741868
- LACC1: IAGP from ClinVar PMID:25741868
- ACO2: IAGP from ClinVar; IAGP from ClinVar PMID:25741868
- COL4A2: IAGP from ClinVar; IAGP from ClinVar PMID:25741868
- HR: IAGP from ClinVar PMID:25741868; IAGP from ClinVar PMID:28492532
- LAMB2: IAGP from ClinVar PMID:20556798; IAGP from ClinVar PMID:25741868
- CLCNKB: IAGP from ClinVar PMID:25741868
- CBS (cystathionine beta-synthase): IAGP from ClinVar PMID:25741868
- ATP13A4: IAGP from ClinVar PMID:25741868
- NAA50: IAGP from ClinVar PMID:25741868
- FAT2: IAGP from ClinVar PMID:28492532
- PDHA1: IAGP from ClinVar PMID:25741868
- STAT3: IAGP from ClinVar PMID:28492532
- SPEG: IAGP from ClinVar PMID:25741868
- ADAMTS10: IAGP from ClinVar PMID:25741868
- BRCA1: IAGP from ClinVar; IAGP from ClinVar PMID:1673748
- SETD2: IAGP from ClinVar; IAGP from ClinVar PMID:25741868
- AQP4 (aquaporin 4): IEP PMID:20728226
- BIRC2: IAGP from ClinVar PMID:25741868 | ameliorates, HEP PMID:31964418
- TINF2: IAGP from ClinVar PMID:16199547
- DNMT3B: susceptibility, IAGP PMID:24260492
- SMARCAL1: IAGP from ClinVar; IAGP from ClinVar PMID:25741868
- P3H1: IAGP from ClinVar PMID:25741868
- RTN2: IAGP from ClinVar PMID:25741868
- PHGDH: IAGP from ClinVar; IAGP from ClinVar PMID:25741868
- ANXA11: IAGP from ClinVar; IAGP from ClinVar PMID:25741868
- LCT (lactase): IAGP from ClinVar PMID:25741868
- PLEC: IAGP from ClinVar; IAGP from ClinVar PMID:25741868
- TBXAS1: IAGP from ClinVar PMID:25741868
- CD101 (CD101 molecule): IAGP from ClinVar PMID:25741868
- NAIP: ameliorates, HEP PMID:31964418
- REV3L: IAGP from ClinVar; IAGP from ClinVar PMID:28492532
- PMS2: IAGP from ClinVar; IAGP from ClinVar PMID:28492532
- MOCS1 (molybdenum cofactor synthesis 1): IAGP from ClinVar; IAGP from ClinVar PMID:28492532
- ZFYVE27 (zinc finger FYVE-type containing 27): IAGP from ClinVar; IAGP from ClinVar PMID:16826525
- CCDC50: IAGP from ClinVar PMID:25741868
- RPGR: IAGP from ClinVar; IAGP from ClinVar PMID:24033266
- SLC6A9: IAGP from ClinVar PMID:28492532
- POLR3A: IAGP from ClinVar; IAGP from ClinVar PMID:25741868
- MANBA: IAGP from ClinVar PMID:28492532
- NFATC1: IAGP from ClinVar; IAGP from ClinVar PMID:25741868
- PLAA: IAGP from ClinVar PMID:28492532
- NFKB2: IAGP from ClinVar PMID:24033266
- SPAG1: IAGP from ClinVar PMID:25741868
- EGF: IAGP from ClinVar PMID:25741868
- SYT2: IAGP from ClinVar PMID:25741868
- VHL: IAGP from ClinVar PMID:17024664
- DCHS1: IAGP from ClinVar PMID:25741868
- OTOF: IAGP from ClinVar PMID:24033266
- MRPS14: IAGP from ClinVar PMID:28492532
- COL12A1: IAGP from ClinVar; IAGP from ClinVar PMID:25741868
- CLPB: IAGP from ClinVar; IAGP from ClinVar PMID:25741868
- KNL1: IAGP from ClinVar; IAGP from ClinVar PMID:25741868
- LIG1: IAGP from ClinVar; IAGP from ClinVar PMID:24033266; IAGP from ClinVar PMID:25741868
- FBLN5: IAGP from ClinVar PMID:25741868
- HEPACAM: IAGP from ClinVar PMID:25741868
- CACNA1H: IAGP from ClinVar; IAGP from ClinVar PMID:25741868
- CARD14: IAGP from ClinVar PMID:25741868
- PHKA2: IAGP from ClinVar PMID:17689125
- VWF: IAGP from ClinVar; IAGP from ClinVar PMID:11057846; IAGP from ClinVar PMID:17190853; 1 more
- CDC14A: IAGP from ClinVar PMID:24033266
- JAK3: IAGP from ClinVar; IAGP from ClinVar PMID:28492532
- TAF1: IAGP from ClinVar; IAGP from ClinVar PMID:25741868
- EOGT: IAGP from ClinVar; IAGP from ClinVar PMID:25741868
- NBEA: IAGP from ClinVar PMID:25741868
- ADK: IAGP from ClinVar PMID:28492532
- PALB2: IAGP from ClinVar; IAGP from ClinVar PMID:17200668
- FMN1: IAGP from ClinVar; IAGP from ClinVar PMID:25741868
- WRN: IAGP from ClinVar PMID:10069711
- XPC: IAGP from ClinVar; IAGP from ClinVar PMID:25741868
- CHD1L: IAGP from ClinVar PMID:28492532
- FKBP10: IAGP from ClinVar PMID:25741868
- RB1: IAGP from ClinVar; IAGP from ClinVar PMID:25741868
- BRD2: IAGP from ClinVar; IAGP from ClinVar PMID:28492532
- DLD: IAGP from ClinVar PMID:25741868
- IGSF10: IAGP from ClinVar PMID:25741868
- DRC4: IAGP from ClinVar; IAGP from ClinVar PMID:28492532
- CTRC: IAGP from ClinVar PMID:25741868
- DHODH: IAGP from ClinVar; IAGP from ClinVar PMID:25741868
- CARD9: IAGP from ClinVar PMID:25741868
- TFG: IAGP from ClinVar PMID:25741868
- DMGDH (dimethylglycine dehydrogenase): IAGP from ClinVar PMID:25741868
- MYO3A (myosin IIIA): IAGP from ClinVar; IAGP from ClinVar PMID:24033266
- PTGS1: IAGP from ClinVar PMID:25741868
- CTC1: IAGP from ClinVar; IAGP from ClinVar PMID:25741868
- IRF4: IAGP from ClinVar PMID:25741868
- CUBN: IAGP from ClinVar PMID:25741868
- ITGA7: IAGP from ClinVar; IAGP from ClinVar PMID:24033266
- MFAP5: IAGP from ClinVar PMID:25741868
- LRP5: IAGP from ClinVar; IAGP from ClinVar PMID:15024691
- NLRP1: IAGP from ClinVar; IAGP from ClinVar PMID:25741868
- SLC17A5: IAGP from ClinVar PMID:25741868
- LTBP2 (latent transforming growth factor beta binding protein 2): IAGP from ClinVar; IAGP from ClinVar PMID:28492532
- KCNJ5: IAGP from ClinVar PMID:25741868
- HIBCH: IAGP from ClinVar PMID:25741868
- ATRN: IAGP from ClinVar; IAGP from ClinVar PMID:25741868
- FBN2: IAGP from ClinVar; IAGP from ClinVar PMID:18414213
- STIL (STIL centriolar assembly protein): IAGP from ClinVar; IAGP from ClinVar PMID:25741868
- MYCBP2: IAGP from ClinVar; IAGP from ClinVar PMID:25741868
- DNAJC21: IAGP from ClinVar PMID:25741868
- LAMC3 (laminin subunit gamma 3): IAGP from ClinVar; IAGP from ClinVar PMID:25741868
- GPT2: IAGP from ClinVar PMID:25741868
- TCOF1: IAGP from ClinVar PMID:25741868
- CCDC88C: IAGP from ClinVar; IAGP from ClinVar PMID:18414213
- SLC6A3: IAGP from ClinVar PMID:28492532
- NSMF: IAGP from ClinVar; IAGP from ClinVar PMID:25741868
- HBB: IAGP from ClinVar PMID:16020116
- WDR72: IAGP from ClinVar PMID:25741868
- PC: IAGP from ClinVar PMID:25741868
- BAP1: EXP from CTD PMID:24974848; IAGP from ClinVar
- KDM6A: IAGP from ClinVar; IAGP from ClinVar PMID:18414213
- EGLN3: IAGP from ClinVar PMID:25741868
- BSG: EXP from CTD PMID:36574092
- COL6A2: IAGP from ClinVar; IAGP from ClinVar PMID:12840783
- FIG4: IAGP from ClinVar; IAGP from ClinVar PMID:25741868
- ANKZF1: IAGP from ClinVar PMID:28492532
- COG2: IAGP from ClinVar PMID:25741868
- THADA (THADA armadillo repeat containing): IAGP from ClinVar; IAGP from ClinVar PMID:25741868
- PRF1: IAGP from ClinVar; IAGP from ClinVar PMID:28492532
- COL9A3: IAGP from ClinVar; IAGP from ClinVar PMID:25741868
- SPAST: IAGP from ClinVar PMID:25741868
- POT1: IAGP from ClinVar PMID:25741868
- ACOT9: IAGP from ClinVar PMID:25741868
- RET: IAGP from ClinVar PMID:25741868
- FYB1: IAGP from ClinVar; IAGP from ClinVar PMID:25741868
- MPZL2: IAGP from ClinVar PMID:25741868
- PRKN: IAGP from ClinVar; IAGP from ClinVar PMID:25741868
- NUS1: IAGP from ClinVar PMID:28492532
- CEP63: IAGP from ClinVar PMID:18414213
- SERPINH1: IAGP from ClinVar; IAGP from ClinVar PMID:25741868
- CNTN6: IAGP from ClinVar PMID:25741868
- WDFY3: IAGP from ClinVar; IAGP from ClinVar PMID:25741868
- CTPS1: IAGP from ClinVar PMID:25741868
- COL6A3: IAGP from ClinVar PMID:15689448
- PGAP1 (post-GPI attachment to proteins inositol deacylase 1): IAGP from ClinVar PMID:25741868
- EXT1: IAGP from ClinVar PMID:25741868
- HPS1 (HPS1 biogenesis of lysosomal organelles complex 3 subunit 1): IAGP from ClinVar PMID:25741868
- AP5Z1: IAGP from ClinVar PMID:25741868
- PACS2: IAGP from ClinVar PMID:25741868
- MTMR2: IAGP from ClinVar PMID:17576681
- KAT6A: IAGP from ClinVar PMID:25741868
- CFAP418: IAGP from ClinVar; IAGP from ClinVar PMID:28492532
- C3: IAGP from ClinVar PMID:25741868
- ARID1A: IAGP from ClinVar PMID:25741868
- DARS2: IAGP from ClinVar; IAGP from ClinVar PMID:25741868; IAGP from ClinVar PMID:28492532
- VPS45: IAGP from ClinVar PMID:25741868
- C2CD3 (C2 domain containing 3 centriole elongation regulator): IAGP from ClinVar PMID:25741868
- ABCA4: IAGP from ClinVar; IAGP from ClinVar PMID:15192030
- RPGRIP1L: IAGP from ClinVar; IAGP from ClinVar PMID:18414213
- VCP: IAGP from ClinVar PMID:25741868
- KIF11: IAGP from ClinVar; IAGP from ClinVar PMID:25741868
- AARS2: IAGP from ClinVar; IAGP from ClinVar PMID:28492532
- IFT140: IAGP from ClinVar PMID:28492532
- RARS2: IAGP from ClinVar PMID:25741868
- HOMER2 (homer scaffold protein 2): IAGP from ClinVar; IAGP from ClinVar PMID:25741868
- PDGFRB: IAGP from ClinVar; IAGP from ClinVar PMID:25741868
- SLC12A1: IAGP from ClinVar; IAGP from ClinVar PMID:25741868
- FASN: IAGP from ClinVar; IAGP from ClinVar PMID:25741868
- NOD2: IAGP from ClinVar; IAGP from ClinVar PMID:25741868
- TALDO1: IAGP from ClinVar; IAGP from ClinVar PMID:25741868
- FTCD: IAGP from ClinVar; IAGP from ClinVar PMID:25741868
- PTS: IAGP from ClinVar PMID:28492532
- FERMT3: IAGP from ClinVar PMID:25741868
- TAP1: IAGP from ClinVar PMID:24033266
- WNK4: IAGP from ClinVar; IAGP from ClinVar PMID:25741868
- RNASEH2C: IAGP from ClinVar PMID:25500883
- COL9A2: IAGP from ClinVar PMID:25741868
- TBX6 (T-box transcription factor 6): IAGP from ClinVar PMID:28492532
- WDR36: IAGP from ClinVar PMID:25741868; IAGP from ClinVar PMID:28492532
- FAH: IAGP from ClinVar PMID:11278491
- COL6A1: IAGP from ClinVar; IAGP from ClinVar PMID:25741868
- CFAP410: IAGP from ClinVar; IAGP from ClinVar PMID:25741868
- PIGN: IAGP from ClinVar; IAGP from ClinVar PMID:25741868
- CEP290: IAGP from ClinVar; IAGP from ClinVar PMID:25741868
- CYLD: EXP from CTD PMID:24974848
- GNAS: IAGP from ClinVar PMID:25741868
- CPZ: IAGP from ClinVar; IAGP from ClinVar PMID:25741868
- CYCS: IAGP from ClinVar PMID:25741868
- POMT1: IAGP from ClinVar; IAGP from ClinVar PMID:18414213
- IRF2BP2: IAGP from ClinVar PMID:25741868
- MORC2: IAGP from ClinVar PMID:25741868
- AUH: IAGP from ClinVar PMID:25741868
- IMPG1: IAGP from ClinVar PMID:28492532
- DNAH11: IAGP from ClinVar; IAGP from ClinVar PMID:24033266
- ZFYVE26: IAGP from ClinVar PMID:25741868
- NAGPA: IAGP from ClinVar PMID:25741868
- TRAPPC9: IAGP from ClinVar; IAGP from ClinVar PMID:25741868
- OGDH: IAGP from ClinVar; IAGP from ClinVar PMID:28492532
- TXNRD2: IAGP from ClinVar; IAGP from ClinVar PMID:16199547
- SLC39A7: IAGP from ClinVar PMID:25741868
- RAB3GAP2: IAGP from ClinVar PMID:25741868
- ATP2A1: IAGP from ClinVar PMID:25741868
- PIK3CD: IAGP from ClinVar PMID:25741868
- ECHS1: IAGP from ClinVar PMID:16199547
- SLC52A3: IAGP from ClinVar PMID:25741868
- RPN2: IAGP from ClinVar; IAGP from ClinVar PMID:25741868
- UTP4 (UTP4 small subunit processome component): IAGP from ClinVar; IAGP from ClinVar PMID:28492532
- LAMA5: IAGP from ClinVar; IAGP from ClinVar PMID:25741868
- DOCK2: IAGP from ClinVar; IAGP from ClinVar PMID:25741868
- MEFV: IAGP from ClinVar PMID:25741868
- ITPR1: IAGP from ClinVar; IAGP from ClinVar PMID:25741868
- TRNT1: IAGP from ClinVar PMID:28492532
- NPRL3: IAGP from ClinVar PMID:25741868
- CYB5A: IAGP from ClinVar; IAGP from ClinVar PMID:25741868
- COL4A5: IAGP from ClinVar; IAGP from ClinVar PMID:10094548; IAGP from ClinVar PMID:10561141; 1 more
- ACVRL1: IAGP from ClinVar PMID:25741868
- TTN: IAGP from ClinVar PMID:22335739; IAGP from ClinVar PMID:23861362
- UBA1: IAGP from ClinVar PMID:25741868; IAGP from ClinVar PMID:28492532
- SPG7: IAGP from ClinVar; IAGP from ClinVar PMID:16534102
- GSN: IAGP from ClinVar PMID:25741868
- NUP205: IAGP from ClinVar; IAGP from ClinVar PMID:25741868
- OSBPL2: IAGP from ClinVar PMID:24033266
- CARD11: IAGP from ClinVar PMID:25741868
- GPD1L: IAGP from ClinVar PMID:25741868
- FANCD2: IAGP from ClinVar; IAGP from ClinVar PMID:17576681
- CPT2: IAGP from ClinVar PMID:10090476
- MAP3K7: IAGP from ClinVar; IAGP from ClinVar PMID:28492532
- UCHL1: IAGP from ClinVar PMID:25741868
- SERAC1: IAGP from ClinVar PMID:25741868
- ACO1: IAGP from ClinVar PMID:25741868
- SEC24D: IAGP from ClinVar; IAGP from ClinVar PMID:25741868
- ACTN4: IAGP from ClinVar PMID:25741868
- ADAMTS9: IAGP from ClinVar; IAGP from ClinVar PMID:28492532
- UBR4: IAGP from ClinVar; IAGP from ClinVar PMID:25741868
- GAA: IAGP from ClinVar PMID:11071489
- SPTAN1 (spectrin alpha, non-erythrocytic 1): IAGP from ClinVar; IAGP from ClinVar PMID:25741868
- RNASEH2B: IAGP from ClinVar PMID:25741868
- HIRA (histone cell cycle regulator): IAGP from ClinVar; IAGP from ClinVar PMID:25741868
- EHHADH: IAGP from ClinVar PMID:25741868
- IFT81: IAGP from ClinVar; IAGP from ClinVar PMID:25741868
- NEO1: IAGP from ClinVar PMID:25741868
- QARS1: IAGP from ClinVar PMID:16199547
- BIRC5: ameliorates, HEP PMID:31964418
- KIF1C: IAGP from ClinVar; IAGP from ClinVar PMID:25741868
- POLE: IAGP from ClinVar; IAGP from ClinVar PMID:25741868
- SCARB1: IAGP from ClinVar; IAGP from ClinVar PMID:25741868
- CACNA1C: IAGP from ClinVar PMID:25741868
- TRRAP (transformation/transcription domain associated protein): IAGP from ClinVar; IAGP from ClinVar PMID:25741868
- COL4A4: IAGP from ClinVar; IAGP from ClinVar PMID:19675380
- RASGRP2: IAGP from ClinVar; IAGP from ClinVar PMID:19064721
- XIRP1: IAGP from ClinVar PMID:25741868
- CP: IAGP from ClinVar; IAGP from ClinVar PMID:25741868
- KRT13: IAGP from ClinVar; IAGP from ClinVar PMID:25741868
- TSC2: IAGP from ClinVar; IAGP from ClinVar PMID:25741868
- DNMT1: IAGP from ClinVar; IAGP from ClinVar PMID:25741868
- ARSL: IAGP from ClinVar PMID:25741868
- FREM1: IAGP from ClinVar PMID:25741868
- PIGA: IAGP from ClinVar PMID:10087994
- SHROOM3: IAGP from ClinVar; IAGP from ClinVar PMID:25741868
- ABCD4: IAGP from ClinVar; IAGP from ClinVar PMID:25741868
- NDUFV3: IAGP from ClinVar PMID:24033266
- ALDH7A1: IAGP from ClinVar; IAGP from ClinVar PMID:17576681; IAGP from ClinVar PMID:25741868
- USP9X: IAGP from ClinVar; IAGP from ClinVar PMID:25741868
- COL1A1 (collagen type I alpha 1 chain): IAGP from ClinVar PMID:16879195
- CPT1A: IAGP from ClinVar; IAGP from ClinVar PMID:25741868
- COASY: IAGP from ClinVar PMID:25741868
- DNAJC13: IAGP from ClinVar; IAGP from ClinVar PMID:25741868
- PRKG1: IAGP from ClinVar PMID:25741868
- TNFAIP3: IAGP from ClinVar PMID:25741868
- SORD: IAGP from ClinVar PMID:25741868

Genes annotated directly: IAGP from ClinVar (3926):
A2ML1, AADAT, AAK1, AARS1, AASS, ABAT, ABCA1, ABCA12, ABCA2, ABCA5, ABCA6, ABCA7, ABCA9, ABCB4, ABCB6, ABCC1, ABCC10, ABCC11, ABCC12, ABCC3, ABCC4, ABCC5, ABCC6, ABCC8, ABCC9,
ABCD3, ABCE1, ABCF1, ABCG1, ABHD12, ABHD13, ABHD17C, ABHD3, ABHD5, ABI3BP, ABLIM1, ABLIM2, ABRAXAS2, ABTB1, ABTB2, ABTB3, ACACB, ACAD10, ACAD9, ACADS, ACAP1, ACAP2, ACAP3, ACAT2, ACE,
ACER2, ACOX1, ACSBG1, ACSF3, ACSL4, ACSL6, ACSM2A, ACSM5, ACSM6, ACSS2, ACTB, ACTR10, ACTR1A, ACTR8, ADA2, ADAM17, ADAM19, ADAM32, ADAM9, ADAMTS13, ADAMTS14, ADAMTS17, ADAMTS18, ADAMTS2, ADAMTS20,
ADAMTS4, ADAMTS7, ADAMTSL1, ADAP1, ADAR, ADAT1, ADCK2, ADCY1, ADCY10, ADCY5, ADCY6, ADCY7, ADCY9, ADCYAP1R1, ADD2, ADD3, ADGRA2, ADGRA3, ADGRE2, ADGRE3, ADGRF5, ADGRG1, ADGRG3, ADGRG5, ADGRG6,
ADGRL2, ADGRL3, ADPRHL1, ADRA1D, ADSS2, ADTRP, AEBP2, AFAP1, AFAP1L2, AFF1, AFG1L, AFG3L2, AFTPH, AGBL4, AGER, AGO1, AGRP, AGTPBP1, AHCTF1, AHCYL2, AHI1, AIFM2, AIFM3, AIG1, AIMP1,
AIRE, AJAP1, AKAP13, AKAP3, AKNA, AKR7A3, AKT3, AL669831.1, ALAS1, ALCAM, ALDH16A1, ALDH18A1, ALDH1L1, ALDH3A1, ALDH5A1, ALG10, ALG13, ALG8, ALG9, ALK, ALMS1, ALOX15B, ALPK2, ALS2, ALS2CL,
AMBP, AMBRA1, AMDHD1, AMFR, AMHR2, AMN, AMPD2, AMPD3, AMZ1, ANAPC1, ANAPC13, ANAPC16, ANAPC5, ANK2, ANK3, ANKAR, ANKK1, ANKLE2, ANKMY2, ANKRD13C, ANKRD16, ANKRD18A, ANKRD2, ANKRD26, ANKRD27,
ANKRD30BL, ANKRD39, ANKRD45, ANKRD52, ANKRD6, ANKS1B, ANLN, ANO10, ANO3, ANO6, ANOS1, ANP32E, ANPEP, ANTXR2, ANTXRL, ANXA2R-OT1, ANXA4, ANXA6, ANXA7, AOAH, AOX1, AP1G2, AP1M2, AP2A1, AP2A2,
AP2M1, APAF1, APBA2, APBB1, APBB2, APC, APC2, APEH, APLP1, APLP2, APMAP, APOBEC3F, APOL4, APOO, APP, APPL1, AQR, ARAP1, ARAP2, ARAP3, ARC, ARCN1, AREL1, ARFGAP1, ARFGEF1,
ARFGEF2, ARFGEF3, ARFIP1, ARGLU1, ARHGAP11B, ARHGAP12, ARHGAP17, ARHGAP22, ARHGAP23, ARHGAP25, ARHGAP27, ARHGAP28, ARHGAP30, ARHGAP44, ARHGAP45, ARHGAP6, ARHGAP9, ARHGEF1, ARHGEF10, ARHGEF10L, ARHGEF11, ARHGEF17, ARHGEF2, ARHGEF26, ARHGEF28,
ARHGEF39, ARHGEF4, ARHGEF40, ARHGEF6, ARHGEF7, ARID1B, ARID2, ARID3A, ARID4B, ARID5A, ARID5B, ARIH2, ARL2BP, ARL4A, ARL8B, ARMC6, ARMC8, ARMCX4, ARMH4, ARPC2, ARRB1, ARRB2, ARRDC1-AS1, ARRDC3, ARRDC4,
ARSD, ARVCF, ASAP1, ASAP3, ASB1, ASB2, ASCC2, ASCC3, ASGR1, ASGR2, ASIC5, ASL, ASMTL, ASPH, ASPSCR1, ASTN1, ASXL1, ATAD2, ATAD3B, ATAD3C, ATAD5, ATE1, ATF4, ATF6B, ATF7IP,
ATG13, ATG16L1, ATG2A, ATG2B, ATG9A, ATIC, ATM, ATN1, ATOSA, ATP11A, ATP11B, ATP12A, ATP13A2, ATP13A3, ATP23, ATP2A3, ATP2B1, ATP2B4, ATP2C1, ATP2C2, ATP5PB, ATP6V0D1, ATP6V0D2, ATP6V1C1, ATP9A,
ATP9B, ATPSCKMT, ATR, ATRNL1, ATRX, ATXN10, ATXN2, ATXN2L, ATXN7L3, AURKC, AVIL, AVL9, AXDND1, AXIN1, AXIN2, AZIN1, B3GALNT1, B3GALNT2, B3GAT3, B3GLCT, B4GALNT3, B4GALNT4, B4GALT1, B4GALT5, B4GALT6,
BAAT, BABAM2, BACE1, BACH1, BAG3, BAG6, BAHCC1, BAIAP2, BAK1, BANP, BARD1, BAX, BAZ2A, BAZ2B, BBS12, BBS5, BBS7, BCAM, BCCIP, BCKDK, BCL2L11, BCL2L12, BCL2L13, BCL3, BCL9,
BCR, BDP1, BECN1, BEND2, BICD2, BICRA, BIN1, BIN3, BIRC3, BIRC6, BLM, BLOC1S3, BLTP1, BLTP3A, BLVRA, BMAL2, BMP1, BMP2, BMP5, BNC2, BOD1L1, BOK, BPI, BPIFB1, BPNT1,
BRAF, BRD4, BRD8, BRD9, BRK1, BRSK2, BRWD1, BRWD3, BTAF1, BTBD1, BTBD8, BTF3, BTF3L4, BTN3A2, BUB1, BUB1B, BZW2, C11orf65, C12orf43, C14orf39, C16orf46, C16orf95, C19orf12, C19orf44, C1GALT1,
C1orf146, C1orf74, C1QL3, C2CD2, C2CD4B, C2CD5, C2orf42, C3orf49, C3orf52, C4orf17, C5orf22, C5orf34, C5orf47, C8orf82, C9, C9orf72, C9orf78, C9orf85, CA12, CAB39L, CABLES1, CACHD1, CACNA1D, CACNA1G, CACNA2D1,
CACNA2D2, CACNA2D3, CACNA2D4, CACNB2, CACNB3, CACTIN, CADM4, CADPS, CADPS2, CALB1, CALD1, CALM3, CALU, CAMK2D, CAMTA1, CAMTA2, CAND2, CAP2, CAPG, CAPN14, CAPN2, CAPN3, CAPN5, CAPN6, CAPN7,
CAPN8, CAPN9, CAPZB, CARD19, CARF, CARINH, CARNMT1, CARS1, CARS2, CASD1, CASK, CASKIN1, CASP10, CASP12, CASP5, CASP6, CASP9, CASQ2, CAST, CATSPER2, CATSPERD, CATSPERE, CATSPERG, CAV3, CBFA2T2,
CBFB, CBL, CBR3-AS1, CBR4, CBX3, CCAR1, CCBE1, CCDC106, CCDC117, CCDC125, CCDC13, CCDC141, CCDC146, CCDC152, CCDC154, CCDC18, CCDC200, CCDC30, CCDC34, CCDC40, CCDC47, CCDC57, CCDC62, CCDC63, CCDC66,
CCDC73, CCDC78, CCDC81, CCDC88B, CCDC90B, CCDC93, CCDC9B, CCNA2, CCNB1, CCNB1IP1, CCND2, CCND3, CCNDBP1, CCNF, CCNI, CCNO, CCNP, CCNT1, CCNYL1, CCP110, CCSER1, CCSER2, CCT5, CCT6A, CD164,
CD1B, CD22, CD300A, CD36, CD47, CD5, CD59, CD69, CD74, CD79B, CD82, CDADC1, CDC123, CDC14B, CDC16, CDC25B, CDC42, CDC42BPA, CDC42BPB, CDC42BPG, CDC45, CDC5L, CDC73, CDCA8, CDH10,
CDH17, CDH23, CDH24, CDH26, CDH4, CDH5, CDHR4, CDK10, CDK15, CDK5RAP2, CDK6, CDK8, CDK9, CDR2L, CDS2, CELA3A, CELF4, CELSR1, CELSR2, CELSR3, CEMIP2, CENPE, CENPF, CEP104, CEP112,
CEP120, CEP135, CEP152, CEP192, CEP295, CEP70, CEP72, CEP78, CERK, CERS2, CERS6, CES2, CES4A, CFAP100, CFAP20DC, CFAP45, CFAP53, CFAP69, CFAP70, CFAP74, CFAP91, CFAP97, CGB5, CGNL1, CGRRF1,
CHADL, CHCHD3, CHCHD7, CHD1, CHD2, CHD5, CHD6, CHD7, CHD8, CHERP, CHFR, CHGA, CHI3L2, CHIA, CHL1, CHLSN, CHMP6, CHMP7, CHN1, CHN2, CHORDC1, CHP2, CHRD, CHST15, CHST2,
CHST5, CHTF18, CIAO3, CIBAR1, CIC, CIITA, CILK1, CIMIP5, CIP2A, CIT, CIZ1, CLASP2, CLASRP, CLCN6, CLCN7, CLDN12, CLDN18, CLEC10A, CLEC11A, CLEC16A, CLEC18B, CLEC2L, CLEC4F, CLGN, CLHC1,
CLIP2, CLMN, CLMP, CLN3, CLNK, CLNS1A, CLPS, CLPTM1, CLSTN1, CLSTN2, CLSTN3, CLUL1, CLXN, CMBL, CMIP, CMPK1, CMPK2, CMTM4, CMYA5, CNBD1, CNEP1R1, CNIH3, CNN1, CNN2, CNN3,
CNOT1, CNOT6L, CNOT7, CNTD1, CNTN2, CNTN3, CNTN5, CNTNAP3, CNTNAP4, CNTNAP5, CNTRL, CNTROB, COBL, COBLL1, COG3, COG6, COG7, COL11A1, COL11A2, COL13A1, COL15A1, COL17A1, COL18A1, COL19A1, COL1A2,
COL21A1, COL22A1, COL23A1, COL26A1, COL27A1, COL2A1, COL3A1, COL5A1, COL5A2, COL5A3, COL6A6, COL7A1, COLEC10, COLGALT1, COMMD4, COMP, COPB2, COPS5, COPS8, COPZ1, COQ2, COQ7, CORIN, CORO6, COX10,
COX4I1, CPA1, CPA4, CPAP, CPEB1, CPEB4, CPED1, CPLANE1, CPNE2, CPNE3, CPNE7, CPNE8, CPPED1, CPSF3, CPT1C, CRABP1, CRABP2, CRACDL, CRB2, CREB3L1, CREB3L2, CREB5, CRHR2, CRIP2, CRISP1,
CRK, CRNKL1, CROCC, CROT, CRPPA, CRTAM, CRTC1, CRTC2, CRY1, CRYBG3, CRYM, CSE1L, CSF1, CSF1R, CSF2RA, CSF3R, CSGALNACT1, CSGALNACT2, CSK, CSMD1, CSMD3, CSNK1D, CSNK1G2, CSNK2A1, CSPG4

Identifier: DOID:3275
Synonyms: thymomas
Parent terms: is a thymus cancer; is a Complex and Mixed Neoplasms
